Set: Aortic coarctation
Species: Homo sapiens
Database: Enrichr library Rare Diseases AutoRIF ARCHS4 Predictions
Set type: genes associated with a disease
Resource: https://amp.pharm.mssm.edu/geneshot/

Genes (200):
A1CF, A2M, AADAC, ABCB4, ABCG8, ACOX2, ACSM5, ADH1A, ADH6, AFM, AGPAT3, AGXT, AKR1C4, ALB, ALDH4A1, AMBP, AMDHD1, ANAPC2, ANG, ANGPTL3, AOX1, APOA5, APOC1, APOC2, APOC3,
APOC4-APOC2, APOH, ARG1, ARHGEF11, ASGR2, ATRN, ATXN7L3, BAAT, BCL3, C1orf115, C1RL, C2, C3, C3P1, C4A, C4BPA, C6, C8A, C8B, C9, CERS2, CFB, CFH, CFHR2, CFHR4,
CFHR5, CHMP4B, CLPTM1, CLUH, CPB2, CREB3L3, CTDSP1, CYP2C18, CYP2C8, CYP2C9, CYP2D6, CYP2E1, CYP4A11, CYP4F2, DNM2, DPYS, EPHX1, ERF, F11, F13B, F2, F5, F7, F9, FGA,
FGB, FGG, FGL1, FTCD, FURIN, G6PC1, GAK, GJB1, GLUD1, GLYCTK, GRINA, GYS2, H6PD, HAO1, HAO2, HGD, HGFAC, HNF4A, HP, HPD, HPN, HPR, HPX, HSD17B6, IGF2R,
IL13RA1, INF2, INHBC, ISY1-RAB43, ITIH1, ITIH2, ITIH3, ITIH4, KHNYN, KIAA2013, KNG1, LAMP1, LRP5, MAOB, MAP3K11, MAPKAPK2, MAT1A, MBL2, MGAT1, MGAT4B, MINK1, MOGS, MST1, MTND4P20, NAGLU,
NOP9, NR1H4, NR1I2, NUCB1, OAF, OGFR, ORM1, ORM2, OTC, PAH, PC, PCK2, PCYT2, PHRF1, PLEKHM2, PLG, PON1, POR, PPP1R12C, PPP6R2, PROC, PRODH2, REXO1, RP4-608O15.3, RP5-966M1.6,
RRBP1, SAA4, SBNO2, SDF4, SEC16B, SELENOP, SEPHS2, SEPTIN9, SERPINA1, SERPINA11, SERPINA4, SERPINC1, SERPIND1, SERPINF2, SERPING1, SLC12A4, SLC22A1, SLC22A7, SLC25A47, SLC28A1, SLC2A2, SLC38A10, SLC38A3, SLC39A14, SLC66A2,
SLCO1B1, SMG5, SUPT6H, TAOK2, TBC1D2B, TDO2, TF, TGOLN2, TJP2, TLN1, TMBIM1, TMEM127, TMEM259, TMEM63B, TNIP1, TPCN1, UGT1A4, UGT2B10, UGT2B4, UGT2B7, UPF1, UROC1, VTN, ZDHHC5, ZSWIM8
